Organism: Homo sapiens
Source: GTRD 20.06
Method: at least one ChIP-seq meta-cluster of the factor in the promoter, -1000 to +100 bp from the transcription start site

Bound genes (49):
- HLA-A (major histocompatibility complex, class I, A)
- HMGB1 (high mobility group box 1)
- ZNF747 (zinc finger protein 747)
- SETMAR (SET and mariner transposase domain methyltransferase)
- MTF2 (metal response element binding transcription factor 2)
- ENSG00000223725
- LINC01465 (long independently transcribed non-coding RNA 1465)
- SFPQ (splicing factor proline and glutamine rich)
- ZNF3 (zinc finger protein 3)
- LINC02453 (long independently transcribed non-coding RNA 2453)
- CFL1 (cofilin 1)
- RPL23 (ribosomal protein L23)
- TTF1 (transcription termination factor 1)
- SNRPA (small nuclear ribonucleoprotein polypeptide A)
- OSGEP (O-sialoglycoprotein endopeptidase)
- SLC29A3 (solute carrier family 29 member 3)
- MIRLET7I (microRNA let-7i)
- ACTMAP (actin maturation protease)
- CUEDC1 (CUE domain containing 1)
- CHD2 (chromodomain helicase DNA binding protein 2)
- RNF44 (ring finger protein 44)
- PLEKHG4B (pleckstrin homology and RhoGEF domain containing G4B)
- TRMT2A (tRNA methyltransferase 2A)
- RBMX (RNA binding motif protein X-linked)
- ZNF146 (zinc finger protein 146)
- AP4M1 (adaptor related protein complex 4 subunit mu 1)
- KDM2A (lysine demethylase 2A)
- MCM7 (minichromosome maintenance complex component 7)
- GTF2IRD1 (GTF2I repeat domain containing 1)
- CEP41 (centrosomal protein 41)
- EPC1-AS1 (EPC1 antisense RNA 1)
- ZNF140 (zinc finger protein 140)
- THOC5 (THO complex subunit 5)
- ENSG00000233825
- PBRM1 (polybromo 1)
- COX20 (cytochrome c oxidase assembly factor COX20)
- ZNF747-DT (ZNF747 divergent transcript)
- XIST (X inactive specific transcript)
- ZNF397 (zinc finger protein 397)
- ZNF565 (zinc finger protein 565)
- AC048341.2
- RANBP1 (RAN binding protein 1)
- APEX1 (apurinic/apyrimidinic endodeoxyribonuclease 1)
- CAPRIN1 (cell cycle associated protein 1)
- ZNF43 (zinc finger protein 43)
- ENSG00000261459
- ANAPC15 (anaphase promoting complex subunit 15)
- GNL3 (G protein nucleolar 3)
- MALAT1 (metastasis associated lung adenocarcinoma transcript 1)

Factor: SOX11 (SRY-box transcription factor 11)
